# protease mediated signaling via protease-activated receptor 4

Organism: Homo sapiens
Source: Rat Genome Database Pathway Ontology annotations
Evidence codes: TAS traceable author statement

Protease-activated receptor 4 (PAR4/F2RL3) is primarily a target of coagulation factor 2, thrombin, but other proteases can prompt or disarm it. PAR4 signaling plays important roles in the inflammatory response.

Genes annotated directly (2):
- F2RL3 (F2R like thrombin or trypsin receptor 3): TAS PMID:27126649
- F2 (coagulation factor II, thrombin): TAS PMID:27126649

Identifier: PW:0002609
Parent terms: is a protease mediated signaling pathway
